Organism: Homo sapiens
Source: KEA3, STRING library
Content: functional partners from STRING

Associated proteins (914):
RHOA, LIMS3, GAK, LIMS1, VRK3, STK40, DIS3, MIB2, GEM, POLD1, RNF31, CCNG2, CTTN, SSH1, RHEBL1, PRR3, DIRAS1, CPLANE2, PASK, PPP1R7, AGO2, ARHGAP6, MYL1, PPP2R1B, GALK1,
TONSL, GUCA1C, CLIP1, RIPK1, MYL9, OCM2, TRIB3, PLCB2, PLCB1, ARHGEF3, HSFX1, AKAP13, MYL3, DHX40, MAGT1, STRN3, MON2, DUSP1, PPP3CB, TMEM259, TFRC, CDC25B, SLC1A4, PABPC3, VPS45,
CCHCR1, ARL11, FBXL19, FASN, C6orf58, CCNE1, FRAS1, AKT1, RAD54L2, OCM, PDK2, ERAS, LLGL2, ARL13B, PPP1CA, TNKS2, CIB3, ANXA2, DDOST, MAPK7, STRIP1, ARHGEF4, PDCD11, MYL11, BMP2K,
MYH14, RHOC, POTEI, PRKAG3, TGFBR2, EPM2A, CNOT6L, CDC20, FCER1G, ENO1, KIF2C, TNNC1, FURIN, ARL9, KCNIP2, RNASEL, CCNP, RAC2, PDLIM3, SH3PXD2A, CIB1, CHTF18, ASB7, CASKIN2, PLK1,
PPP3CA, MYL5, CHN2, PPM1E, CCNB3, RAB11B, LTF, ERCC2, SEL1L3, CLPB, ANK3, POTEE, RHOG, DUSP15, RPN2, REM1, A1BG-AS1, ROR2, RALB, TECTA, LRP2BP, ANKDD1A, TLR8, SLC7A3, RAD54L,
RAP2C, SSR1, STXBP1, DNER, USP32, ARL4D, ARF6, PLCD3, VWF, DUSP19, PPM1B, PPP3CC, CALB2, RERG, PRKAA2, SEL1L, MAP3K14, ANKRD53, MUC5B, PPP2R2B, MYL12B, ARHGEF15, PPP2CA, CDH5, VPS51,
WSCD1, RAB2B, SHANK2, ZAN, KCNIP3, BCKDK, EXOSC10, CTDSP1, FYN, TOP3A, MAPK1, GAPDH, YLPM1, ARHGEF37, MOB4, APOB, MAPK10, BRCA1, TIAM1, RHOD, FOLH1, DMXL1, LRBA, RHOU, CRIM1,
SPATA21, TIRAP, PDLIM4, RASL12, PCSK9, MAP3K19, SLC25A10, TTR, EXOC3L4, MYH9, PPP5D1P, PPEF1, SF3B2, APAF1, FHDC1, HSF2, LMCD1, SNX13, CALB1, DICER1, PLSCR3, ARHGAP36, USP10, LDB3, MRAS,
ARL16, CABP4, UBLCP1, RICTOR, TRIP6, STRN4, ARL3, MRPL49, PKDCC, MICAL1, AP2M1, XPO6, ANKRD44, RASIP1, FHL3, PABPC4, PLD2, ACTC1, DIS3L2, PIP4K2C, SEL1L2, UBE2A, MCM2, KREMEN1, NBEAL2,
PIGG, TGFB1I1, PI4K2B, PIK3C3, PSMA5, DUSP3, EFCAB3, PXN, ENO2, ANK2, IPMK, RASL11A, MAP2K2, ACTN4, GTPBP4, MAP3K3, EPHA6, MAPK6, CREB1, CD44, TELO2, ARL4A, DELE1, TSSK1B, GUCA1B,
CTDNEP1, CDK1, TSSK3, TSSK6, PKN2, GNB3, BOLA2B, PPM1G, PLCE1, CLXN, STT3B, MIB1, PIK3CA, GIT1, ACTG2, ACTN2, PPP2R1A, PPP1R14A, WEE2, AR, HEATR1, CCNA2, YWHAH, PIP4K2B, IPO4,
MAPK3, CETN2, EFCAB13, RASL11B, MUC6, ARHGEF9, ARHGAP10, MYL7, AP3D1, CCNO, TESK1, STYX, CTDP1, YWHAE, ARHGAP26, RO60, ARHGEF11, KRAS, PIP5KL1, SNX25, DUSP12, HSF1, CCNG1, PLCG2, RAP1B,
SCRIB, MED13, LRRK2, PRICKLE2, ARL17B, YWHAB, CLUH, STYXL2, CSNK1G2, COA7, PAK3, VRK2, PPP1CB, PIK3CB, STK11, HACE1, NRARP, IP6K2, WSCD2, FMN1, ARL1, RASD2, RAB11A, CETN1, PKN1,
WTIP, ABL1, ATR, PDPK1, RAP2B, TSSK4, FHL5, PABPC5, ENO4, PISD, DUSP4, SLC39A4, PITPNC1, SSH3, CALM3, RPN1, PIK3C2G, RHOF, ARL14, PITPNM2, DUSP29, RERGL, TRAP1, MYO9A, ETNK1,
PLCD4, PAK2, HMCN1, SH3PXD2B, PDP2, IRAK1, FHL2, AP4E1, WEE1, ETNK2, RASL10B, EXOC3L2, GUCA1A, PLCH2, LMO7, PTK2, PAK1, DAAM1, CSNK1D, RAP1A, HSP90AA1, SCGN, NBEAL1, PHLPP1, CUL1,
DUSP9, MUC5AC, HMHB1, TNFAIP2, PRCP, ARHGEF35, RAB39A, PRKAA1, RRAS2, ERCC3, NBEA, XPO5, ARL8B, POTEJ, COCH, TRAF7, GPN2, MYBL2, VCP, FGD1, NLRC4, EPS15L1, EFCAB11, LIMD1, SNW1,
PIK3CG, FGD3, ANKDD1B, HUNK, ANKAR, RPS5, MAPK12, TRRAP, WDR5, RND1, MAPK13, SETD2, DUSP10, MAPK14, PRICKLE1, DNMBP, CRTAM, PLEKHG6, SMARCA4, SYNPO2, MYL2, PABPC1L2A, CALN1, AP2A2, CTDSPL2,
RAB4B, NET1, CHN1, ARF5, RHOBTB2, ATAD2, MAP3K2, EEF1E1, PLEK, ARHGAP11B, DYRK2, TES, GAA, PIM1, TF, RAP2A, IP6K3, SKIC2, CDK3, ACTN1, EFS, PREX1, RABL2A, MTOR, GANAB,
ARHGEF18, PIM3, DRC8, STAT4, SMG1, GEMIN4, RIT2, MXD3, CTDSPL, ARL4C, CCNB2, CETN3, ARL8A, ENO3, KREMEN2, SRF, XPO1, RACK1, CIB2, MAPK11, RPS6KB2, HMCN2, ANKS1B, ARHGAP1, MYH10,
RHOV, RESF1, CHP2, TOP2A, AFG2A, RTEL1, PABPC4L, PFN1, PVALB, DPH1, NLK, FBLIM1, DUSP2, LNP1, EFCAB9, STYXL1, DUSP13B, EFCAB6, RAB39B, PPP3R1, RIPOR3, LPXN, RHOH, PIGT, CIB4,
CCNI2, HSFX2, OTOG, FMNL1, CYFIP1, SETD1A, RIPOR1, CCNF, ARHGEF2, PRKDC, ARHGEF16, TIAM2, RASD1, EPS15, TUSC3, PIK3C2B, MYL10, STXBP2, SYNPO2L, RAB42, CHP1, LIMK1, ZNF185, CNOT6, CDC25C,
PPM1D, MAPK9, TEN1-CDK3, GNB1, PI4KA, TOP3B, LLGL1, PABPC1, LPP, ARHGAP45, RHEB, CSNK1A1L, CDK13, DUSP8, PLCL1, SHANK1, PTPN23, SGK3, SUPT16H, ROCK2, GAPDHS, SFN, NCS1, ANKRD60, PIK3R3,
HOMER3, TAB1, DIRAS2, RAB2A, TTBK1, TPK1, CDKN2C, EFCAB7, CALML3, PPM1A, RND3, INF2, HADH, SEC13, AP1G2, GNB2, ARL5C, ANKLE1, LMNB2, BMPER, SRGAP1, SCEL, AAK1, ARHGEF19, ADK,
ARHGEF26, PPP2R2A, RHBDL3, RHOBTB3, H1-10, NDOR1, AP1G1, CYFIP2, HNRNPL, AP2A1, XRRA1, FBXW7, SF3B1, LRP5, VRK1, PREX2, DUSP5, FUCA2, ARHGEF12, PIP5K1C, DUSP22, ARHGEF1, MAP2K4, PLEKHG7, PABPC1L2B,
PPP5C, VWCE, ARL10, MYL4, PLSCR1, PPM1L, SPATC1, F12, PITPNM1, CABP1, HPCAL4, RAB25, DAAM2, NUP188, PRICKLE4, LRRFIP2, MAD1L1, RND2, MAPK15, NEFM, RIPK4, VIT, ITPKC, CCNI, ACTA2,
ACTA1, TRIM23, PI4KB, STRN, GSK3A, PDLIM2, YWHAG, LPIN3, GNB4, RPTOR, USP41P, CALML5, HRAS, LPIN1, ARL6, MYL12A, EIF5A2, SPTBN2, LIMS2, MXD1, PDLIM5, CCDC122, PIK3CD, DCXR, ARF3,
KIFC1, PPTC7, ZNF532, CSNK1E, ZBTB12, MEF2C, TRIB1, PLCD1, TNNC2, IP6K1, UBE2G2, NEK9, FGD2, RHOT2, KCNIP1, MAPK8, AJUBA, SETD6, CHKA, PDLIM7, PRICKLE3, SERPINH1, MAPK4, CABP5, CDH16,
PTEN, PLCB3, ACTB, MAP2K7, BOLA2, HSF4, TESC, HELZ2, ITSN1, AIF1L, MAP3K1, PLSCR2, STKLD1, ARL17A, SGK2, PITPNA, MYO9B, SPATA13, DDX11, KRT6A, TRIB2, PITPNB, ARHGEF5, DNAJC27, RIT1,
CHKB, DIAPH1, DIRAS3, ANK1, ILKAP, AFG2B, RHOJ, PSMD9, LPIN2, TOP2B, ZYX, JAG2, ARL5A, SMARCA2, RHOT1, NRAS, PLEKHG5, MCF2, MYL6, PPP2CB, PIK3R5, RALA, ACTN3, ZDHHC12, ARHGEF28,
RPLP0, LIMS4, ARL5B, PPM1K, YWHAQ, NACC1, PPM1N, PABPC1L, CDIPT, ANKRD65, DMXL2, HSP90B1, CALML4, EXOC3, PBK, TNKS, CALM1, PLCH1, PPP2R2C, KIF20A, ASAP2, OTOGL, KCP, FGD4, RABGEF1,
PIK3C2A, CCNB1, FHL1, KCNIP4, ARF4, RECQL4, RHOBTB1, RRM2, HDAC6, BHLHE41, GNB5, RRAS, PANK4, GMIP, NEK3, PPP4C, RHOB, ARHGEF38, CDC37, ARHGAP19, E2F1, NCKAP1, CABP2, GANC, ZNF687,
RAB12, CABLES1, PP2D1, CDC25A, DUSP16, MAP2K1, HMSD, PIKFYVE, ARHGAP11A, ANKRD61, ZNF419, NOTCH1, CTDSP2, CALM2, PELP1, MYC, FCSK, ATAD3A, PIP5K1B, PKMYT1, ARL15, APOBEC3B, RRAD, TTBK2, CSNK1A1,
NGEF, RAB11FIP5, CDC42, EIF5AL1, REM2, PPEF2, MRPS7, POTEF, NALCN, PIM2, ADCK1, STT3A, ARHGAP29, NCALD, PPP3R2, NEK8, CDK2, PPP1CC, ACTG1, ANKS1A, EPHA2, PDP1, WDR31, MAP2K5, MEF2D,
ITSN2, DROSHA, USP18, PHF21A, PC, FMN2, EGFL7, ACD, ARF1, CABP7, RPS6KB1, ARHGDIB, RAB4A, PPP6C, SAE1, DUSP26, PPM1F, EXOC3L1, NDP, MARCKS, CAPZB, TSSK2, SSH2, LIMK2, FCGBP,
NIM1K, SGK1, PIP5K1A, RCVRN, PLD1, SYNRG, ACTR2, YWHAZ, RABL2B, MEF2A, PPP2R2D, USB1, VEGFA, PHLPP2, IL1RAPL1, FBXW9, LIMCH1, GRID2IP, RAB14, HAVCR2, HPCAL1, PLCL2, FPGS, CTPS2, ROCK1,
VSNL1, PGAP2, RAC1, BRK1, RASL10A, DIS3L, SLC1A5, DOCK11, LRFN4, RAC3, LTBP4, RHOQ, FA2H, PLCB4, NUCLEOLIN, AIF1, HSP90AB1, HPCA, EIF5A, FEN1, PIDD1, PITPNM3, NPR1, CTPS1, RACGAP1,
PLCG1, DYRK3, SMYD3, MELK, ATAD2B, PLCZ1, ITPKB, CALML6, PIP4K2A, MYL6B, MAPKAP1, SERPINB7, PDLIM1, ANKEF1

Kinase: PKN3 (protein kinase N3)
